Organism: Homo sapiens
Source: ChEA3 tissue library, breast
Content: genes co-expressed with the factor in samples of this tissue

Co-expressed genes (300):
ZNF383, CA5A, NMNAT1, NPFFR1, DRAXIN, ZNF793, ZNF554, SAG, LRRC57, ACBD7, HYKK, C2orf81, ZNF716, OPA3, ATP1A4, ZNF556, DACT3, KIF6, ZBTB8B, ZNF829, GPR82, MORN3, RP11-169L17.3, GABPB2, CYB5R5,
RP11-111M22.2, HINFP, C2orf92, METTL2B, SLC35E3, IDO2, RPS6KA5, ZNF674, ZNF283, RNF125, AC156455.2, ZNF506, AP4S1, FAM153B, ZNF726, TCEANC2, OPRD1, TMEM236, NANOG, LRRTM4, TRMT9B, SCAI, WDR31, RP11-307A17.2, HAP1,
SLC24A4, RASEF, PSPN, ZNF347, ZNF19, ZNF891, ZFP14, SLC27A5, ASPA, ZNF850, ZNF321P, MTO1, RP1-296G17.3, C5AR2, GTF2IP7, CHST6, SMIM31, TMEM192, AGBL4, CRPPA, GEMIN6, GALR1, DPY19L2P2, ZNF665, RP11-339B9.1,
XPNPEP3, SLC26A8, RP11-15G8.1, PLCXD1, TCF23, OLA1P3, ZNF677, SEC14L6, DNAL1, NKAP, CHST12, LRRC36, ZNF483, PRDM7, ZNF396, ZNF766, RP5-1000K24.2, TMEM266, TLCD3B, KCNA7, EFCAB11, RILPL2, PTPRVP, BNIP3P28, PPP5D1P,
RP11-124D2.7, AICDA, ZKSCAN3, ZNF785, TSPAN10, MCF2L2, CPT1C, RP11-455G16.1, MED9, ZNF70, GTF2IRD2, NPHP1, CYP3A5, CNKSR3, AP006285.1, AP006285.2, CCDC38, KIR3DX1, CNR2, ZNF154, ABHD18, ZNF844, IZUMO1, MPLKIP, AC016712.1,
ZNF430, SLC7A14, OR7D2, CLLU1, TMEM116, MIR9-1HG, SLC2A5, ZNF549, KCTD19, LRP2BP, DCDC1, AC025335.1, LRTOMT, CCL16, RP11-586D19.1, MS4A10, ATP6AP1L, RFTN2, WHAMM, NLRP12, DNAH9, DHODH, ZNF835, RASGRP3, RP11-74M13.4,
IGHVII-30-43, CCDC62, LRRC2, CRYBB2P1, ZBTB8A, PKD1L2, AL354828.2, CHRNA7, SPATA31A7, ABRAXAS1, DDX25, ZNF714, MRPS17P1, BSND, ORAI2, CTD-2521M24.4, SMG1P7, SLC36A2, LYRM4, ATP6V0A2, STMND1, RP11-365F18.3, LILRA5, ABHD1, ZNF774,
SLC25A16, LRMDA, ZNF765, CCDC158, KLRD1, MYOZ3, THAP6, FGF22, CTRC, NOS1, YIPF4, CLNK, TSLIG3C, RP11-308D16.2, PAAF1, HELB, CTD-3088G3.8, ZBTB25, MTRFR, RP11-2I17.1, RP11-58E21.1, ZNF566, ATCAY, SNX29P2, NIBAN3,
SLC4A5, ASB18, ART4, RP11-266I3.1, DAPK2, MTFMT, MRLN, MTCO1P25, ACOT11, CCDC125, CFAP221, SLFN12L, ZG16, RAD51D, ALG11, SCN3B, TOGARAM2, AC110926.4, AGO3, PNLIPRP1, CCNB3P1, TNFRSF9, CCDC150, SLC16A10, SLC6A20,
OTOA, C17orf75, CASP16P, TVP23C, TRIM73, ZNF445, FAM221A, ALG14, TYW5, CROCCP3, RP11-515E23.1, HRH4, UQCRHL, LINC02210, CA14, FBXL18, PEX26, CDH8, MANSC1, USE1, XKR4, RP11-44F14.1, HYAL4, PEAK1, FAAP24,
RP11-617J18.1, ZNF605, ZNF843, MAS1, ZNF345, ANKRD45, MSANTD1, CCR4, LRIG2, BCL2L14, RP11-10O17.1, FGF13, TMEM67, UNGP1, WTIP, CA5B, RPLP0P2, CRX, PCDHGA6, PRR23C, HSPE1P10, CCDC30, RDH13, ZNF429, ZNF225,
IHO1, ZNF8, LAIR1, FBXO48, OR51E2, FRRS1L, MOBP, GPALPP1, MAPKAPK5, SIGLEC8, MPV17L, ZNF264, ONECUT3, SFI1, WDR17, TPTE2P2, ZNF583, SLC25A34, PRND, ZNF562, ZNF470, SLC19A4P, FEM1A, ARL11, RNFT2

Transcription factor: ZNF713 (zinc finger protein 713)
